microRNA set: RP11-390B4.3
Species: Homo sapiens
Database: miEAA, NPInter mature

microRNAs (1):
hsa-miR-106a-3p
